Gene set: synaptonemal complex assembly
Species: Homo sapiens
Database: Harmonizome dataset GO Biological Process Annotations
Description: The cell cycle process in which the synaptonemal complex is formed. This is a structure that holds paired chromosomes together during prophase I of meiosis and that promotes genetic recombination. (Gene Ontology, GO_0007130)
Link: http://amigo.geneontology.org/amigo/term/GO:0007130
Set type: biological process
Association: gene-biological process associations from curated gene annotations
Measurement: association by literature curation

Genes (17):
- SYCP2 (synaptonemal complex protein 2)
- BAG6 (BAG cochaperone 6)
- HORMAD1 (HORMA domain containing 1)
- TEX12 (testis expressed 12)
- SYDE1 (synapse defective Rho GTPase activating protein 1)
- MLH3 (mutL homolog 3)
- P3H4 (prolyl 3-hydroxylase family member 4 (inactive))
- TEX11 (testis expressed 11)
- CPEB1 (cytoplasmic polyadenylation element binding protein 1)
- TRIP13 (thyroid hormone receptor interactor 13)
- SYCE1L (synaptonemal complex central element protein 1 like)
- TEX15 (testis expressed 15, meiosis and synapsis associated)
- SYCE3 (synaptonemal complex central element protein 3)
- STAG3 (STAG3 cohesin complex component)
- SYCE2 (synaptonemal complex central element protein 2)
- SYCE1 (synaptonemal complex central element protein 1)
- SYCP1 (synaptonemal complex protein 1)
